Relations of Homo sapiens YWHAQ in MSigDB transcription factor motif sets, through Pathway Commons

YWHAQ has its expression controlled by E2F1; GTF3A; LEF1; MAZ; MYB; PAX4; REL; RELA; RFX1; RORA; SOX9; SP1; SPI1; SREBF1; STAT5A; TFDP1.